Compounds and their targets, DrugCentral
Organism: Streptococcus pyogenes serotype M1

cefaclor: Streptokinase A (ska; pEC50 6.33; enzyme)
cefixime: Streptokinase A (ska; pEC50 7.22; enzyme)
cefoxitin: Streptokinase A (ska; pEC50 5.48; enzyme)
chloramphenicol: Streptokinase A (ska; pEC50 6.01; enzyme)
dicloxacillin: Streptokinase A (ska; pEC50 7.22; enzyme)
meropenem: Streptokinase A (ska; pEC50 6.9; enzyme)
mupirocin: Isoleucine--tRNA ligase (ileS; inhibitor; mechanism of action; enzyme)
piperacillin: Streptokinase A (ska; pEC50 6.55; enzyme)
thiamphenicol: Streptokinase A (ska; pEC50 5.77; enzyme)
